GO term: regulation of MyD88-dependent toll-like receptor signaling pathway
Species: Canis lupus familiaris
Database: Gene Ontology annotations
Description: Any process that modulates the frequency, rate, or extent of MyD88-dependent toll-like receptor signaling pathway.
Identifier: GO:0034124
Synonyms: regulation ofMyD88-dependent TLR signaling pathway; regulation ofMyD88-dependent toll-like receptor signalling pathway
Parent terms: is a regulation of toll-like receptor signaling pathway
Regulates: regulates MyD88-dependent toll-like receptor signaling pathway
Child terms with annotated genes: negative regulation of MyD88-dependent toll-like receptor signaling pathway (3)
Aspect: biological process
Evidence codes: IEA electronic annotation

Genes annotated directly (1):
- IRF1 (interferon regulatory factor 1): involved in, IEA

Further genes annotated to more specific terms (3):
TGFB1, SMAD6, SMURF1
